Organism: Mus musculus (genes given as human orthologs)
Source: ChEA3, literature ChIP-seq library
Content: genes bound by the factor in one published ChIP-seq study

Putative targets (24):
ACYP2, ALMS1, BCL11B, CFAP57, ETFDH, FOXP1, H1-1, H2AC4, H3C1, H3C2, H4C1, H4C2, HM13, IGFBP7, LDLR, MCTS2, MGAT2, PCSK2, PTEN, RLF, RPL36AL, RXFP1, TMEM125, TMX4

Experiment (factor, PMID, method, cell type, species): FOXP1 22492998 CHIPSEQ STRATIUM MOUSE
